# autosomal dominant Robinow syndrome 1

Organism: Drosophila melanogaster
Source: Alliance of Genome Resources disease annotations
Evidence codes: IEA electronic annotation

A Robinow syndrome characterized by autosomal dominant inheritance of dysmorphic features resembling a fetal face, mesomelic limb shortening, hypoplastic external genitalia in males, and renal and vertebral anomalies that has material basis in heterozygous mutation in the WNT5A gene on chromosome 3p.

Associated genes (1):
- Wnt5 (Wnt oncogene analog 5): implicated via orthology, IEA based on WNT5A (Hsa)

Identifier: DOID:0060766
Synonyms: DRS1; WNT5A-related condition
Parent terms: is a autosomal dominant disease; is a Robinow syndrome
